Factor: Arid1b (AT-rich interaction domain 1B)
Species: Mus musculus
Database: ChIP-Atlas target genes
Method: ChIP-seq peaks within 1 kb of the transcription start site, averaged over public experiments; at most 1,000 genes are listed

Genes ranked by mean peak score (1000):
Mapkapk5, Taf9, Rad17, Ak6, Tsn, Tbck, Aimp1, Asmt, Polr3f, Dzank1, Tex14, Eapp, Supv3l1, Pole3, 4933430I17Rik, Hlcs, Proser1, Nhlrc3, Btbd17, Cactin, Dnaaf10, Ubr4, Pno1, Mrto4, Emc1,
Rps12, Slc35b1, Nup133, Ankle2, Eftud2, Dnaaf19, Xpnpep3, St13, Oasl1, Pes1, Snrpc, Ssbp2, Ufm1, Rdm1, Ddx41, Zfp661, Mrps5, Cdk11b, Chmp6, Gar1, Nup85, Sart3, Iscu, Slc35h1, Med6,
Wdr70, Ndufa10, Arf6, Kcnip4, Clptm1l, Zfat, Poldip3, Get4, Trap1, Opa1, Lamp1, Faf1, Foxp2, Golga7, Vdac2, Pdap1, Bud31, Clptm1, Vars1, D17H6S56E-5, Mob4, Sspn, Psmd1, Cox7a2l, Gorab,
Epn1, Mrpl12, Srd5a1, Nsun2, Pold3, Cenpu, Gtf3c4, Ddx31, Nme6, Slc8a1, Rad51ap1, Ferry3, Ice1, Lsm14b, Top6bl, Cltc, Arhgap11a, 2310061I04Rik, Psmd12, Rnf7, Gtf2h3, Eif2b1, Gramd1b, Sec61b, Alg2,
Dffb, Cep104, Ap1g1, Nacc2, Dynlt2a2, Dynlt2a3, Stam2, Rbbp5, Agrn, Myo1h, Ece2, Utp3, Eif1ad, Banf1, Cherp, Armc8, Srsf1, Kmt2a, Dlg4, Cwc22, Abtb1, Hes6, Hspa9, Exosc5, Bckdha,
Triap1, Gatc, Bag6, Upf2, Lrpprc, Stag1, Poglut3, Mrpl9, Amdhd2, Dnajc16, Golga1, Cdca4, Ccnt2, Gucy1b2, Zfpl1, Cdca5, Ssu72, Uspl1, Ints4, Dus2, Ddx28, Coa8, Bag5, Tbl1xr1, Ubxn1,
Cops8, Nufip2, Rpl3, Plekho2, Xxylt1, Atg14, Tubgcp6, Rptor, Pop7, Ndufa9, Klhdc4, Sf3a3, Nsg2, AW551984, Tm9sf1, Napg, Tcte3, Zbtb12, Bod1l, Ing1, Yipf2, Timm29, Ermard, Mtf2, Ubqln1,
Mstn, Arhgef7, Nfat5, Rgl2, Atf6, Usp1, Lpar5, Slc37a2, Fancd2, Emc3, Kat6a, Rps29, Ppp1r37, Mtmr2, Ermardl2, Dnajc11, Rpl9, Lias, Cpsf1, BC003965, Tfpt, Prpf31, Ap3m1, Adk, Polg2,
Eif2s3x, Polr2e, Leng8, Cbx5, Birc5, Mpp7, Abhd10, Mrps7, Gga3, Tmem203, Ndor1, Czib, Secisbp2, Rfc4, Pdia6, Ndufaf5, Esf1, Ddx42, Ccdc47, Slc25a32, Slbp, Dcaf13, Cdc34, Palb2, Dctn5,
Ube2d3, Ndc1, Nol7, Zfp335, Otud6b, Ncbp2, Irgq, Brpf1, Ncbp2as2, Skp1, Etfrf1, Dnai7, Rpl35a, Iqcg, Phf14, Coxfa4, Gorasp2, Polr3a, Spns1, Lrr1, Hadhb, Hadha, B9d1, Zswim6, Gosr2,
Mphosph9, Mtrfr, Smc2, Trmt2a, Ranbp1, Arl8b, Maz, Jakmip2, Gtf3c6, Golga5, Ccdc88a, Armc1, Esyt2, Phf20, Fra10ac1, Rhot1, Ube4b, LOC100861969, Sepsecs, Rexo1, Fitm2, Tmed2, Pelp1, Dgat1, Clpx,
Srp19, Ppil4, Msra, Kdm3a, Nudt9, Nras, Actr10, Zdhhc3, Exosc7, Iqch, Aagab, Kdm5a, Cfap20, Kctd5, Btbd8, Pik3cb, Bbs2, Tomt, Lamtor1, H4f16, Tomm20, Dapk3, Crbn, Optc, Actr3,
Pabir1, Tomm7, Tmem179b, Tsc1, Pdcd2l, Med18, Atp5mg, Zranb2, Stam, Rpl21, Anapc1, Trmo, Susd6, Endov, Synj1, Caap1, Trmt44, Tmem250, Mettl25b, Isg20l2, Fem1c, Erlin2, Zfp213, Noc4l, Eif4b,
Ddx51, Brd10, 2410002F23Rik, Tomm40, Kiz, Neurl4, 2810408A11Rik, Ly6g6e, Ermardl1, Faap100, Cog2, Aasdh, Hjurp, Gpn3, Fam216a, A730008H23Rik, Utp15, Ankra2, Ttc14, Nup214, Urgcp, Zc3h10, Smn1, Sh3glb1, Sdf4,
Chordc1, B3galt6, Srsf11, Srek1, Diaph1, Rnf166, Rbsn, Mettl25, Ctu2, Ccdc59, Utp25, Tmed1, Mrpl11, Atad3a, Vti1b, Anapc10, Abce1, Sbk1, Nsun5, Tmem129, Tacc3, Ptcd1, Ctdsp2, Cpsf4, Xpo4,
Nfx1, Gspt1, Eif4enif1, Jpt2, Nomo1, Rrp1b, Rab3d, Odf2l, Scrib, Tpk1, Hint3, Eif4a1, Dcaf1, Ttc32, Ss18, Rpl23, Slc38a12, Nat9, Ep400, Ddx50, Rtcb, Riok1, Cage1, Nme1, Chmp2a,
Zc3h3, Dap3, Setdb1, Rtf2, Tmem260, Mtrex, Dhx29, Mettl2, Med17, Atp5mj, Timm50, Psmd3, Ttll5, Ppp4r3b, Fastk, Erg28, Egln2, Cul2, Zfp219, Wdr43, Tiparp, C87436, Wdr4, Txnl1, Pdia3,
Catsper2, Vps72, Ube2b, Tbcb, Rap2a, Polr2i, Mvk, Mmab, Dnajb12, Ankrd17, Sp2, Nuf2, Zmym6, Dcp1a, Tdrd3, Gps2, Pak1ip1, Tchp, Ppig, Htra2, Trappc9, Ppp2r1b, Safb2, Safb, Zfp24,
Ube2i, Tma16, Pi4kb, Dnajc30, Bud23, Cmc2, Cenpn, Cep63, Anapc13, Zfp672, Rnpc3, Trappc8, Kpnb1, Ppp1r8, Cdiptos, Cdipt, Vcf1, Mtnap1, Capn10, Ppp1r7, Pask, Man1b1, Ddx39b, Cnot11, Psmg2,
Cep76, Wwp1, Psap, Tut7, Sf3b3, Flcn, Cog4, Ciao2b, Xrcc2, Tmc3, Gtf3c2, Gpatch8, Arid1a, Polr2j, Slc35e2, Mrpl30, Mitd1, Pdxdc1, Mpv17l, Alyref2, Wdr45b, Rufy3, Ptcd2, Nup153, Mrps27,
Kctd9, Cdca2, Map2k7, Fdxacb1, Cfap68, Txnl4b, Dhx38, Hps5, Gtf2h1, Gale, 1700113H08Rik, Psip1, Chmp3, Ctnnb1, Abhd18, Xrcc1, Kmt2c, Tmem39a, Eif4a3, Smim48, Taf11, Mgst3, Dnajc10, Rbm42, Sde2,
Kdm2a, Dnttip2, Wasf1, Mgat4c, Flad1, Chrac1, Cdc40, Yeats4, Scfd1, Mdh1b, Fastkd2, Dhx16, Srr, Smg6, Dync1li2, Zfp212, Washc4, Sfswap, Gopc, Serac1, Gtf2h5, Crls1, Spata31e2, Rwdd1, Lyrm4,
Fars2, Dus1l, Ankrd40, Plcg1, Rmp64, Mrpl39, Map3k7, Tox4, Tbccd1, Rps27a, Rab2b, Dnajb11, Clhc1, U2surp, Zfp12, Zfp119a, Mon2, Ptpn2, Vps29, Trir, Ranbp2, Rad9b, Phf5a, Phaf1, Aco2,
Zc3h15, Mtg1, Sla, Abi2, Zfp148, Prkdc, Pou2f1, Mcm4, Cwf19l1, Arf4, Ipo13, Dcaf10, Tdp2, Acot13, Pot1a, Dnajc19, Virma, Dtwd2, Wdr25, Wars1, Oxnad1, Dph3, Arl6, Nrep, Ap4e1,
Ikzf5, Gid8, Dido1, Acsf3, Acadsb, Setx, Mfsd8, Exoc5, Ap5m1, Slc72a1, Ccdc62, Asb7, Lsm2, Errfi1, Slc35a1, Rbm22, Prmt7, Xndc1, Rnf121, Zfp619, Wtap, Pkn2, Mlycd, Kbtbd3, Atrn,
Atp2b2, Aasdhppt, Lig4, Dpy30, Abhd13, Tssk6, Ndufa13, Rgs13, Whr1, Lonp1, Dxo, Catsperd, Ssbp1, Orc4, Mbd5, Fbxw7, Agtrap, Pih1d1, Cpsf6, Aldh16a1, Tcp1, Selenof, Nadk, Mrpl18, Hs2st1,
Mmd2, Lcorl, Nat10, Nap1l4, Dlat, Arfgap2, Wdr27, Rps23, Psme3, Mrpl45, Impdh2, Hagh, Foxn2, Fbxo33, Fahd1, Cct4, 1600012H06Rik, Tsfm, Prkrip1, Pdia5, B4galt7, Fktn, Tfip11, Syncrip, Rabgap1,
Fchsd2, Usp32, Ppm1l, Stk35, Rab5b, Hnrnpa0, Galk2, Cops2, Tpr, Psmg1, Odr4, Mturn, Med23, Ddx49, D5Ertd579e, Cope, Pts, Uqcrfs1, Tmem237, Ppp1r12a, Pde1a, Tpp2, Tbrg4, Rpn2, Mroh8,
Ap1s1, Aldh4a1, Thg1l, Pcmtd1, Abt1, Prkar1b, Pigg, Pcdh9, Dnaaf5, Uvssa, Mrps28, Kctd3, Zfp668, Zfp653, Rlf, Cmss1, Chmp7, Tmem248, Slc39a3, Sart1, Raly, Sema7a, Dnttip1, Dnajc1, Ddx59,
Serpini1, Ppp6c, Pdcd10, Zfp787, Rusc2, Dnajc9, Pdcd6ip, Ndel1, Txlna, Trib1, Snrpd3, Gucd1, Rabl6, Ndufs5, Bsdc1, Herc4, Znrf1, Sprtn, Exoc8, Bbs5, Pcif1, H4c14, Fam110b, Cdc42bpb, Wdr36,
Wasl, Utp18, Stx16, Smu1, Prkag1, Mbtd1, Mat2a, Eif2b5, Apobec4, Trim39, Srp68, Mrpl4, Hsp90ab1, Vapa, Dut, Paxip1, Xtbd1, Zfp607b, Smg7, Fus, Drg2, Dhx40, Bloc1s6, Tmtc3, Swi5,
Palmd, Golga2, Eif3f, Cep290, Ccna2, Aaas, Ube2j2, Rab33b, Eprs1, Cdc50a, Phkb, Osbp, Itfg1, Clasp2, Ulk2, Tarbp2, Srpra, Med28, Foxred1, Cbx1, Rae1, Rbm17, Prkacb, Plaa, E2f5,
Commd1, Cdk8, Slc61a1, Tob1, Pcnx3, Map3k11, Tmx4, Kif15, Dcp1b, Bcl9, Atxn7l3, Akt2, 1110059G10Rik, Vac14, Stk32c, Rbm39, Pgrmc2, Lrrc27, Dctn1, Puf60, Prpf40a, Nudt15, Fntb, Erc1, Arl6ip6,
Spcs1, Glt8d1, Dynll2, Cenps, Pabpc1, Mtrr, Mkrn2, Fastkd3, Xpc, Suco, Sbno1, Pyroxd1, Lsm3, Vma12, Ssna1, Rnf103, Poldip2, Kxd1, Gbp7, G3bp1, Anapc2, Sfr1, Usp30, Ypel3, Pinlyp,
Gm4925, Bzw1, Arl1, Zfp846, Zcrb1, Thap1, Rft1, Pphln1, Ndufb5, Mrpl47, Lix1, Wdr7, Ube2n, Rex1bd, Prpf38a, Orc1, Garre1, Srfbp1, Slc33a1, Gars1, Baz1b, Tyw3, Phf7, Pgs1, Pcnt,
Cryz, Crem, Bap1, Tsc22d1, Mrps35, Dnaja1, Ccnl1, 2310033P09Rik, Rasa1, Nubp1, Chd8, Ccny, Trrap, Rsph3a, Rer1, Morn1, Galc, Eif2b3, Zbtb44, Osbpl8, Dnmt1, Ddost, Cox6c, Usp8, Trim23,
Trappc13, Shld3, Rubcn, Rsbn1, Pmpca, Entr1, Tle4, Setd3, Ppip5k2, Pbx1, Gin1, Fam149b, Ecd, Ccnk, Vps37a, Cnot7, Arhgap35, Nsun6, Dph5, Bdp1, Arl5b, Rpl27, Rfc1, Plag1, Gpaa1,
Dag1, BC029722, Arih1, Alkbh3, Usp42, Cstf1, Aurka, Tmem106b, Hspe1, Hspd1, Dclre1b, Ap4b1, Zcwpw2, Sphk2, Rpl18, Pkd1, Pcid2, Nudt19, Hdgf, Cul4a, Cep120, Cacul1, Azi2, Ascc3, Unc50,
Tmem87b, Ogfod3, Nudt5, Mageb3, Hexd, Ctdspl2, Cop1, Coa5, Cdc123, Alkbh5, Tsga10, Rpl5, Eef1g, Psmd9, Ppp1ccb, Ppp1cc, Pex3, Lsm4, Hspa4l, Dnajb9, Adat2, Xrn2, Tbcel, Polr3h, Eif4h,
Ciao3, Snn, Septin2, Hdlbp, Gle1, Ankrd55, Spg11, Pum2, Nup58, Napepld, Mlip, Vps33a, Rccd1, Psen1, Mrpl17, Irs2, Blmh, Ythdf3, Tsc22d4, Thoc3, Stxbp4, Pop4, Mrps11, Mrpl46, Hace1
